AMOXICILLIN
Homo sapiens, Enrichr library DGIdb Drug Targets 2024

Set type: protein targets of a drug or compound
Resource: https://dgidb.org/

Genes (17):
- HLA-DRB1 (major histocompatibility complex, class II, DR beta 1)
- HLA-C (major histocompatibility complex, class I, C)
- NR1I2 (nuclear receptor subfamily 1 group I member 2)
- IL10 (interleukin 10)
- CYP3A4 (cytochrome P450 family 3 subfamily A member 4)
- HLA-DRA (major histocompatibility complex, class II, DR alpha)
- POLH (DNA polymerase eta)
- GSTT1 (glutathione S-transferase theta 1)
- CYP2D6 (cytochrome P450 family 2 subfamily D member 6 (gene/pseudogene))
- HLA-B (major histocompatibility complex, class I, B)
- HLA-DQB1 (major histocompatibility complex, class II, DQ beta 1)
- HLA-DPB1 (major histocompatibility complex, class II, DP beta 1)
- CYP2C19 (cytochrome P450 family 2 subfamily C member 19)
- PTPN22 (protein tyrosine phosphatase non-receptor type 22)
- CYP1A2 (cytochrome P450 family 1 subfamily A member 2)
- HLA-DRB5 (major histocompatibility complex, class II, DR beta 5)
- CYP2C9 (cytochrome P450 family 2 subfamily C member 9)
